Gene list: purine ribonucleoside binding (GO:0032550)
Species: Caenorhabditis elegans
Database: WormEnrichr library GO Molecular Function 2018
Set type: genes annotated to a Gene Ontology molecular function

Genes (50):
arc-1, arf-1, arf-5, arf-6, arl-1, arl-5, arl-6, ben-1, cat-4, cdc-42, ced-10, chw-1, crp-1, drp-1, goa-1, gpa-16, let-60, mec-12, mec-7, mig-2, miro-1, nst-1, pak-1, rab-11.1, rab-6.2,
rac-2, rho-1, sucl-1, sucl-2, tag-151, tba-1, tba-2, tba-4, tba-5, tba-6, tba-7, tba-8, tba-9, tbb-1, tbb-2, tbb-4, tbb-6, tbg-1, unc-108, unc-132, warf-1, Y19D2B.1, Y52B11A.4, Y61A9LA.10, Y71H2AM.12
